Organism: Aspergillus nidulans FGSC A4
Source: Gene Ontology annotations
Aspect: cellular component
Evidence codes: IBA biological aspect of ancestor

Genes annotated directly (1):
- uvsH: part of, IBA

GO term: Rad6-Rad18 complex
A ubiquitin ligase complex found to be involved in post-replicative bypass of UV-damaged DNA and UV mutagenesis. In S. cerevisiae, the complex contains the ubiquitin conjugating enzyme Rad6 and Rad18, a protein containing a RING finger motif and a nucleotide binding motif. The yeast Rad6-Rad18 heterodimer has ubiquitin conjugating activity, binds single-stranded DNA, and possesses single-stranded DNA-dependent ATPase activity.
Identifier: GO:0097505
Parent terms: is a ubiquitin ligase complex
